Organism: Mus musculus
Source: TFLink, small- and large-scale evidence (part 3 of 5)

Targets, continued:
Ift172, Ift20, Ift22, Ift25, Ift27, Ift38, Ift43, Ift46, Ift52, Ift54, Ift56, Ift57, Ift70a1, Ift70a2, Ift70b, Ift74, Ift80, Ift81, Ift88, Iftap, Igbp1, Igdcc3, Igdcc4, Igf1, Igf1r,
Igf2, Igf2bp1, Igf2bp2, Igf2bp3, Igf2r, Igfbp2, Igfbp3, Igfbp4, Igfbp5, Igfbp6, Igfbp7, Igfbpl1, Igfn1, Ighm, Ighmbp2, Ighv1-11, Ighv1-12, Ighv1-31, Ighv1-67, Ighv1-74, Ighv1-85, Ighv2-6, Ighv3-8, Ighv5-2, Ighv6-5,
Ighv6-6, Ighv7-4, Igkj1, Igkv1-135, Igkv1-35, Igkv1-88, Igkv12-46, Igkv2-137, Igkv20-101-2, Igkv3-2, Igkv3-3, Igkv4-55, Igkv4-63, Igkv4-68, Igkv4-70, Igkv4-91, Igkv6-17, Igkv8-19, Igkv8-34, Iglc2, Iglj1, Iglj2, Iglon5, Igsf1, Igsf10,
Igsf11, Igsf21, Igsf23, Igsf3, Igsf5, Igsf8, Igsf9, Igsf9b, Igtp, Ihh, Iho1, Ik, Ikbip, Ikbkb, Ikbke, Ikbkg, Ikzf2, Ikzf3, Ikzf4, Ikzf5, Il10ra, Il10rb, Il11, Il11ra1, Il12a,
Il12b, Il12rb1, Il12rb2, Il13ra1, Il15, Il15ra, Il16, Il17a, Il17c, Il17d, Il17f, Il17ra, Il17rb, Il17rc, Il17rd, Il17re, Il18bp, Il18r1, Il18rap, Il1r1, Il1r2, Il1rap, Il1rapl1, Il1rapl2, Il1rl2,
Il20, Il20ra, Il20rb, Il21, Il21r, Il22ra1, Il23a, Il27ra, Il2ra, Il2rb, Il3, Il31, Il34, Il36a, Il36b, Il3ra, Il4, Il4i1, Il4ra, Il6ra, Il6st, Il7, Il9, Il9r, Ildr1,
Ildr2, Ilf2, Ilf3, Ilk, Ilkap, Ilrun, Immp1l, Immp2l, Immt, Imp4, Impa1, Impa2, Impact, Impdh1, Impdh2, Ina, Inafm1, Inafm2, Inava, Inca1, Incenp, Inf2, Ing1, Ing2, Ing3,
Ing4, Ing5, Inha, Inhba, Inhbb, Inhbe, Inhca, Inip, Inka1, Inka2, Ino80, Ino80b, Ino80c, Ino80d, Ino80e, Inpp1, Inpp4a, Inpp4b, Inpp5a, Inpp5b, Inpp5d, Inpp5e, Inpp5f, Inpp5j, Inpp5k,
Inppl1, Ins2, Insc, Insig1, Insig2, Insl3, Insl6, Insm1, Insm2, Insr, Insrr, Insyn1, Insyn2a, Insyn2b, Ints1, Ints10, Ints11, Ints12, Ints13, Ints14, Ints2, Ints3, Ints4, Ints5, Ints6,
Ints7, Ints8, Ints9, Intu, Invs, Ip6k1, Ip6k2, Ipmk, Ipo11, Ipo13, Ipo4, Ipo5, Ipo7, Ipo8, Ipo9, Ipp, Ippk, Iqank1, Iqcb1, Iqcc, Iqce, Iqcf1, Iqcf3, Iqcf4, Iqcg,
Iqch, Iqck, Iqgap1, Iqgap2, Iqgap3, Iqsec1, Iqsec2, Iqsec3, Irag1, Irag2, Irak1, Irak1bp1, Irak2, Irak3, Irak4, Ireb2, Irf1, Irf2, Irf2bp1, Irf2bp2, Irf2bpl, Irf3, Irf4, Irf5, Irf6,
Irf7, Irf8, Irf9, Irgm1, Irgm2, Irgq, Irs1, Irs2, Irs3, Irs4, Irx1, Irx2, Irx3, Irx4, Irx5, Irx6, Isca1, Isca2, Iscu, Isg15, Isg20, Isg20l2, Isl1, Isl2, Islr,
Islr2, Ism1, Ism2, Isoc1, Isoc2a, Isoc2b, Ist1, Isx, Isy1, Itch, Itfg1, Itfg2, Itga1, Itga10, Itga11, Itga2, Itga2b, Itga3, Itga4, Itga5, Itga6, Itga7, Itga8, Itga9, Itgad,
Itgal, Itgav, Itgb1, Itgb1bp1, Itgb1bp2, Itgb2l, Itgb3, Itgb3bp, Itgb4, Itgb5, Itgb6, Itgb8, Itgbl1, Itih1, Itih3, Itih5, Itk, Itln1, Itm2a, Itm2b, Itm2c, Itpa, Itpk1, Itpka, Itpkb,
Itpkc, Itpr1, Itpr2, Itpr3, Itprid2, Itprip, Itpripl1, Itpripl2, Itsn1, Itsn2, Ivd, Ivns1abp, Iws1, Izumo1, Izumo2, Izumo4, Jade1, Jade2, Jade3, Jag1, Jag2, Jagn1, Jak1, Jak2, Jak3,
Jakmip1, Jakmip2, Jakmip3, Jam2, Jam3, Jarid2, Jazf1, Jcad, Jdp2, Jhy, Jkamp, Jmjd1c, Jmjd4, Jmjd6, Jmjd7, Jmjd8, Jmy, Josd1, Josd2, Jph1, Jph2, Jph3, Jph4, Jpt1, Jpt2,
Jrk, Jtb, Jun, Junb, Jund, Jup, Kalrn, Kank1, Kank2, Kank3, Kank4, Kansl1, Kansl1l, Kansl2, Kansl3, Kars1, Kat14, Kat2a, Kat2b, Kat5, Kat6a, Kat6b, Kat7, Kat8, Katna1,
Katnal1, Katnal2, Katnb1, Katnbl1, Katnip, Kazald1, Kazn, Kbtbd11, Kbtbd12, Kbtbd13, Kbtbd2, Kbtbd3, Kbtbd4, Kbtbd6, Kbtbd7, Kbtbd8, Kcmf1, Kcna1, Kcna2, Kcna3, Kcna4, Kcna5, Kcna6, Kcna7, Kcnab1,
Kcnab2, Kcnab3, Kcnb1, Kcnb2, Kcnc1, Kcnc2, Kcnc3, Kcnc4, Kcnd2, Kcnd3, Kcne1, Kcne2, Kcne3, Kcne5, Kcnf1, Kcng1, Kcng2, Kcng3, Kcng4, Kcnh1, Kcnh2, Kcnh3, Kcnh4, Kcnh5, Kcnh6,
Kcnh7, Kcnh8, Kcnip1, Kcnip2, Kcnip3, Kcnip4, Kcnj1, Kcnj10, Kcnj11, Kcnj12, Kcnj16, Kcnj2, Kcnj3, Kcnj4, Kcnj5, Kcnj6, Kcnj8, Kcnj9, Kcnk1, Kcnk10, Kcnk12, Kcnk13, Kcnk15, Kcnk18, Kcnk2,
Kcnk3, Kcnk4, Kcnk5, Kcnk6, Kcnk9, Kcnma1, Kcnmb2, Kcnmb4, Kcnn1, Kcnn2, Kcnn3, Kcnn4, Kcnq1, Kcnq2, Kcnq3, Kcnq4, Kcnq5, Kcnrg, Kcns1, Kcns2, Kcns3, Kcnt1, Kcnt2, Kcnu1, Kcnv1,
Kcp, Kctd1, Kctd10, Kctd11, Kctd12, Kctd13, Kctd14, Kctd15, Kctd16, Kctd17, Kctd18, Kctd19, Kctd2, Kctd20, Kctd21, Kctd3, Kctd5, Kctd6, Kctd7, Kctd8, Kctd9, Kdelr1, Kdelr2, Kdelr3, Kdf1,
Kdg4, Kdm1a, Kdm1b, Kdm2b, Kdm3a, Kdm3b, Kdm4a, Kdm4b, Kdm4c, Kdm4d, Kdm5a, Kdm5b, Kdm5c, Kdm6b, Kdm7a, Kdm8, Kdr, Kdsr, Keap1, Kel, Khdc3, Khdc4, Khdrbs1, Khdrbs2, Khdrbs3,
Khk, Khnyn, Khsrp, Kiaa0100, Kiaa0895, Kiaa1522, Kidins220, Kif11, Kif12, Kif13a, Kif13b, Kif14, Kif15, Kif16b, Kif17, Kif18a, Kif18b, Kif19a, Kif1a, Kif1b, Kif1c, Kif20a, Kif20b, Kif21a, Kif21b,
Kif22, Kif23, Kif24, Kif26a, Kif26b, Kif2a, Kif2b, Kif3a, Kif3b, Kif3c, Kif5a, Kif5b, Kif5c, Kif6, Kif7, Kif9, Kifap3, Kifbp, Kifc1, Kifc2, Kifc3, Kifc5b, Kin, Kirrel1, Kirrel2,
Kirrel3, Kiss1r, Kit, Kitl, Kiz, Kl, Klb, Klc1, Klc2, Klc3, Klc4, Klf10, Klf11, Klf13, Klf14, Klf15, Klf16, Klf2, Klf3, Klf4, Klf5, Klf7, Klf9, Klhdc1, Klhdc10,
Klhdc2, Klhdc3, Klhdc4, Klhdc8a, Klhdc8b, Klhdc9, Klhl1, Klhl10, Klhl11, Klhl12, Klhl13, Klhl14, Klhl15, Klhl17, Klhl18, Klhl2, Klhl20, Klhl21, Klhl22, Klhl23, Klhl24, Klhl25, Klhl26, Klhl28, Klhl29,
Klhl3, Klhl31, Klhl32, Klhl34, Klhl35, Klhl36, Klhl38, Klhl40, Klhl41, Klhl42, Klhl5, Klhl6, Klhl7, Klhl8, Klhl9, Klk11, Klk1b22, Klk5, Klk6, Klk7, Klk8, Klra17, Klra5, Klra7, Klrb1a,
Klrc1, Klrg2, Klri2, Klrk1, Kmo, Kmt2a, Kmt2b, Kmt2d, Kmt2e, Kmt5a, Kmt5b, Kmt5c, Kncn, Kndc1, Knl1, Knop1, Knstrn, Kntc1, Kpna1, Kpna2, Kpna3, Kpna4, Kpna6, Kpna7, Kpnb1,
Kptn, Krabd3, Kras, Krcc1, Kremen1, Kremen2, Kri1, Krit1, Krr1, Krt1, Krt10, Krt12, Krt13, Krt14, Krt15, Krt17, Krt18, Krt19, Krt2, Krt222, Krt24, Krt25, Krt27, Krt31, Krt33a,
Krt33b, Krt39, Krt4, Krt42, Krt6a, Krt6b, Krt7, Krt71, Krt72, Krt73, Krt75, Krt76, Krt77, Krt8, Krt80, Krt83, Krt84, Krt86, Krt87, Krt88, Krt9, Krtap1-5, Krtap10-27, Krtap10-33, Krtap10-4,
Krtap12-20, Krtap12-22, Krtap12-23, Krtap13-20, Krtap15-1, Krtap17-1, Krtap19-5, Krtap2-22, Krtap20-2, Krtap20-21, Krtap24-1, Krtap31-2, Krtap4-16, Krtap4-24, Krtap4-25, Krtap4-26, Krtap5-21, Krtap5-3, Krtap5-4, Krtap5-5, Krtap6-6, Krtap9-21, Krtap9-22, Krtcap2, Krtcap3,
Krtdap, Ksr1, Ksr2, Ktn1, Kxd1, Ky, Kyat1, Kyat3, Kynu, L1cam, L1td1, L2hgdh, L3hypdh, L3mbtl1, L3mbtl2, L3mbtl3, L3mbtl4, Lacc1, Lactb, Lactb2, Lactbl1, Lad1, Lag3, Lama1, Lama2,
Lama3, Lama4, Lama5, Lamb1, Lamb2, Lamb3, Lamc1, Lamc2, Lamc3, Lamp1, Lamp2, Lamp5, Lamtor1, Lamtor2, Lamtor3, Lamtor4, Lamtor5, Lancl1, Lancl2, Lancl3, Lap3, Laptm4b, Laptm5, Large1, Large2,
Larp1, Larp1b, Larp4, Larp4b, Larp6, Larp7, Lars1, Lars2, Las1l, Lasp1, Lat2, Lats1, Lats2, Layn, Lbh, Lbhd1, Lbhd2, Lbp, Lbr, Lbx1, Lbx2, Lca5, Lca5l, Lcat, Lce1a1,
Lce1d, Lce1m, Lce3e, Lce6a, Lck, Lclat1, Lcmt1, Lcmt2, Lcn2, Lcn8, Lcn9, Lcor, Lcorl, Lcp1, Lcp2, Lct, Lctl, Ldaf1, Ldah, Ldb1, Ldb2, Ldb3, Ldc1, Ldha, Ldhal6b,
Ldhb, Ldhd, Ldlr, Ldlrad3, Ldlrad4, Ldlrap1, Lef1, Lefty1, Lefty2, Leg1, Lekr1, Lemd1, Lemd2, Lemd3, Leng1, Leng8, Leng9, Leo1, Lep, Lepr, Leprot, Leprotl1, Letm1, Letm2, Letmd1,
Lfng, Lgals1, Lgals12, Lgals2, Lgals3, Lgals3bp, Lgals4, Lgals7, Lgals8, Lgalsl, Lgi2, Lgi3, Lgi4, Lgmn, Lgr4, Lgr5, Lgr6, Lgsn, Lhb, Lhcgr, Lhfpl2, Lhfpl3, Lhfpl4, Lhfpl5, Lhfpl6,
Lhfpl7, Lhpp, Lhx1, Lhx2, Lhx3, Lhx4, Lhx5, Lhx6, Lhx8, Lhx9, Lias, Liat1, Lif, Lifr, Lig1, Lig4, Lilra5, Lima1, Limch1, Limd1, Limd2, Limk1, Limk2, Lims1, Lims2,
Lin28a, Lin28b, Lin37, Lin52, Lin54, Lin7a, Lin7b, Lin7c, Lin9, Lingo1, Lingo2, Lingo3, Lins1, Lipa, Lipe, Lipg, Liph, Lipn, Lipt1, Lipt2, Litaf, Lix1, Lix1l, Lkaaear1, Llgl1,
Llgl2, Llph, Lman1, Lman2l, Lmbr1, Lmbr1l, Lmbrd1, Lmbrd2, Lmcd1, Lmf1, Lmf2, Lmln, Lmna, Lmnb1, Lmnb2, Lmntd1, Lmntd2, Lmo1, Lmo2, Lmo3, Lmo4, Lmo7, Lmod1, Lmod2, Lmtk2,
Lmtk3, Lmx1a, Lnpep, Lnpk, Lnx1, Lnx2, Lonp1, Lonp2, Lonrf1, Lonrf2, Lonrf3, Loricrin, Lox, Loxhd1, Loxl1, Loxl3, Loxl4, Lpar1, Lpar2, Lpar3, Lpar6, Lpcat1, Lpcat2, Lpcat3, Lpcat4,
Lpgat1, Lpin1, Lpin2, Lpin3, Lpl, Lpo, Lpp, Lpxn, Lrat, Lratd1, Lrba, Lrch1, Lrch3, Lrch4, Lrcol1, Lrfn1, Lrfn2, Lrfn3, Lrfn4, Lrfn5, Lrg1, Lrguk, Lrif1, Lrig1, Lrig2,
Lrig3, Lrit2, Lrit3, Lrmda, Lrp1, Lrp10, Lrp11, Lrp12, Lrp1b, Lrp2, Lrp2bp, Lrp3, Lrp4, Lrp5, Lrp6, Lrp8, Lrpap1, Lrpprc, Lrr1, Lrrc1, Lrrc10, Lrrc10b, Lrrc14, Lrrc14b, Lrrc15,
Lrrc17, Lrrc18, Lrrc2, Lrrc20, Lrrc23, Lrrc24, Lrrc25, Lrrc26, Lrrc27, Lrrc28, Lrrc3, Lrrc31, Lrrc34, Lrrc36, Lrrc37, Lrrc37a, Lrrc38, Lrrc39, Lrrc3b, Lrrc3c, Lrrc4, Lrrc40, Lrrc41, Lrrc42, Lrrc43,
Lrrc45, Lrrc46, Lrrc47, Lrrc49, Lrrc4b, Lrrc4c, Lrrc51, Lrrc52, Lrrc56, Lrrc57, Lrrc58, Lrrc59, Lrrc61, Lrrc63, Lrrc7, Lrrc71, Lrrc72, Lrrc73, Lrrc74a, Lrrc74b, Lrrc75a, Lrrc75b, Lrrc78, Lrrc8a, Lrrc8b,
Lrrc8c, Lrrc8d, Lrrc8e, Lrrc9, Lrrcc1, Lrrd1, Lrrfip1, Lrrfip2, Lrriq1, Lrriq3, Lrriq4, Lrrk1, Lrrk2, Lrrn1, Lrrn2, Lrrn3, Lrrn4, Lrrn4cl, Lrrtm1, Lrrtm3, Lrrtm4, Lrsam1, Lrtm2, Lrwd1, Lsamp,
Lsg1, Lsm1, Lsm10, Lsm11, Lsm12, Lsm14a, Lsm14b, Lsm2, Lsm3, Lsm4, Lsm5, Lsm6, Lsm7, Lsm8, Lsp1, Lsr, Lss, Lst1, Lta, Lta4h, Ltb, Ltb4r1, Ltb4r2, Ltbp1, Ltbp2,
Ltbp4, Ltbr, Ltc4s, Ltf, Ltk, LTO1, Ltv1, Luc7l, Luc7l2, Luc7l3, Lurap1, Lurap1l, Luzp1, Luzp2, Lvrn, Lxn, Ly6d, Ly6e, Ly6g5b, Ly6g6c, Ly6g6d, Ly6g6e, Ly6h, Ly6k, Ly75,
Ly86, Ly9, Ly96, Lyar, Lyl1, Lyn, Lypd1, Lypd10, Lypd2, Lypd3, Lypd4, Lypd5, Lypd6, Lypd6b, Lypla1, Lypla2, Lyplal1, Lyrm1, Lyrm2, Lyrm4, Lyrm7, Lyrm9, Lyset, Lysmd1, Lysmd2,
Lysmd3, Lysmd4, Lyst, Lyzl4, Lyzl6, Lzic, Lztfl1, Lztr1, Lzts1, Lzts2, Lzts3, M1ap, M6pr, Mab21l1, Mab21l2, Mab21l3, Macf1, Macir, Maco1, Macrod1, Macrod2, Macroh2a1, Macroh2a2, Mad1l1, Mad2l1,
Mad2l1bp, Mad2l2, Madcam1, Madd, Maea, Mael, Maf, Maf1, Mafa, Mafb, Maff, Mafg, Mafk, Mag, Magea10, Magea14, Magea5, Mageb3, Maged1, Magee2, Magel2, Magi1, Magi2, Magi3, Magix,
Magoh, Magohb, Magt1, Maip1, Majin, Mak, Mak16, Mal, Mal2, Mall, Malsu1, Malt1, Mamdc2, Mamdc4, Maml1, Maml2, Maml3, Mamld1, Mamstr, Man1a, Man1a2, Man1b1, Man1c1, Man2a1, Man2a2,
Man2b1, Man2b2, Man2c1, Manba, Maneal, Manf, Mansc1, Mansc4, Maoa, Map10, Map1a, Map1b, Map1lc3a, Map1lc3b, Map1s, Map2, Map2k1, Map2k2, Map2k3, Map2k4, Map2k5, Map2k6, Map2k7, Map3k1, Map3k10,
Map3k11, Map3k12, Map3k14, Map3k15, Map3k2, Map3k20, Map3k21, Map3k3, Map3k4, Map3k5, Map3k6, Map3k7, Map3k7cl, Map3k8, Map3k9, Map4, Map4k1, Map4k2, Map4k3, Map4k4, Map4k5, Map6, Map6d1, Map7, Map7d1,
Map7d2, Map9, Mapda, Mapk1, Mapk10, Mapk11, Mapk12, Mapk13, Mapk14, Mapk15, Mapk1ip1, Mapk1ip1l, Mapk3, Mapk4, Mapk6, Mapk7, Mapk8, Mapk8ip1, Mapk8ip2, Mapk8ip3, Mapk9, Mapkap1, Mapkapk2, Mapkapk3, Mapkapk5,
Mapkbp1, Mapre1, Mapre2, Mapre3, Mapt, Marchf1, Marchf10, Marchf11, Marchf2, Marchf3, Marchf4, Marchf5, Marchf6, Marchf7, Marchf8, Marchf9, Marcks, Marcksl1, Marf1, Mark1, Mark2, Mark3, Mark4, Mars1, Mars2,
Marveld1, Marveld2, Marveld3, Mas1, Maskbp3, Masp1, Mast1, Mast2, Mast3, Mast4, Mastl, Mat2a, Mat2b, Matcap1, Matk, Matn1, Matn2, Matn3, Matn4, Matr3, Mau2, Mavs, Max, Mb, Mb21d2,
Mbd2, Mbd3, Mbd4, Mbd5, Mbd6, Mblac1, Mblac2, Mbnl1, Mbnl2, Mbnl3, Mboat1, Mboat2, Mboat7, Mbp, Mbtd1, Mbtps1, Mbtps2, Mc1r, Mc2r, Mc3r, Mc4r, Mc5r, Mcam, Mcat, Mcc,
Mccc1, Mcee, Mcemp1, Mcf2l, Mcfd2, Mchr1, Mcidas, Mcl1, Mcm10, Mcm2, Mcm3, Mcm3ap, Mcm4, Mcm6, Mcm7, Mcm8, Mcm9, Mcmbp, Mcmdc2, Mcoln1, Mcoln2, Mcoln3, Mcph1, Mcrip1, Mcrip2,
Mcrs1, Mctp1, Mctp2, Mcts1, Mcts2, Mcu, Mcub, Mcur1, Mdc1, Mdfi, Mdfic, Mdga1, Mdga2, Mdh1, Mdh1b, Mdh2, Mdk, Mdm2, Mdm4, Mdn1, Mdp1, Me1, Me2, Me3, Mea1,
Meaf6, Meak7, Mecom, Mecr, Med1, Med10, Med11, Med12, Med12l, Med13, Med13l, Med14, Med15, Med16, Med17, Med18, Med19, Med20, Med21, Med22, Med24, Med25, Med26, Med27, Med28,
Med29, Med30, Med31, Med4, Med6, Med7, Med8, Med9, Medag, Mef2a, Mef2b, Mef2c, Mef2d, Megf10, Megf11, Megf6, Megf8, Megf9, Mei1, Mei4, Meig1, Meikin, Meiob, Meioc, Meiosin,
Meis1, Meis2, Meis3, Melk, Meltf, Memo1, Men1, Meox1, Meox2, Mepce, Mepe, Mertk, Mesd, Mesp1, Mesp2, Mest, Met, Metap1, Metap1d, Metap2, Metrn, Metrnl, Mettl1, Mettl13, Mettl14,
Mettl15, Mettl16, Mettl17, Mettl18, Mettl21a, Mettl22, Mettl23, Mettl24, Mettl25, Mettl25b, Mettl26, Mettl27, Mettl28, Mettl3, Mettl4, Mettl5, Mettl6, Mettl8, Mettl9, Mex3a, Mex3b, Mex3c, Mex3d, Mfap1a, Mfap1b,
Mfap2, Mfap3, Mfap3l, Mfap4, Mfap5, Mff, Mfge8, Mfhas1, Mfn1, Mfn2, Mfng, Mfsd1, Mfsd11, Mfsd12, Mfsd2a, Mfsd2b, Mfsd6, Mfsd6l, Mfsd8, Mga, Mgam, Mgarp, Mgat1, Mgat2, Mgat3,
Mgat4a, Mgat4b, Mgat4c, Mgat4d, Mgat4e, Mgat5b, Mgl2, Mgll, Mgme1, Mgmt, Mgp, Mgrn1, Mgst1, Mgst2, Mgst3, Mia, Mia2, Mia3, Mib1, Mib2, Mical1, Mical2, Micall1, Micall2, Micos10,
Micos13, Micu1, Micu2, Micu3, Mid1, Mid1ip1, Mid2, Mideas, Midn, Mief1, Mief2, Mien1, Mier1, Mier2, Mier3, Mif4gd, Miga1, Miga2, Miip, Milr1, Mims1, Mims2, Minar1, Minar2, Mindy1,
Mindy2, Mindy3, Mindy4b-ps, Mink1, Minpp1, Mios, Miox, Mipep, Mipol1, Mis12, Mis18a, Mis18bp1, Misp, Misp3, Mitd1, Mitf, Mix23, Mixl1, Mki67, Mkks, Mkln1, Mknk1, Mknk2, Mkrn1, Mkrn2,
Mkrn2os, Mkrn3, Mks1, Mkx, Mlec, Mlf1, Mlf2, Mlh1, Mlh3, Mlip, Mlkl, Mllt1, Mllt10, Mllt11, Mllt3, Mllt6, Mlph, Mlst8, Mlx, Mlxip, Mlxipl, Mlycd, Mmaa, Mmab, Mmachc,
Mmadhc, Mmd, Mmd2, Mme, Mmel1, Mmgt2, Mmp11, Mmp12, Mmp14, Mmp15, Mmp16, Mmp17, Mmp19, Mmp2, Mmp20, Mmp23, Mmp24, Mmp25, Mmp28, Mmp9, Mmrn2, Mms19, Mms22l, Mmut, Mn1,
Mnat1, Mnd1, Mndal, Mnmip1, Mns1, Mnt, Mnx1, Moap1, Mob1a, Mob1b, Mob2, Mob3a, Mob3b, Mob3c, Mob4, Mocos, Mocs1, Mocs2, Mocs3, Mogat1, Mogat2, Mogs, Mok, Mon1a, Mon1b,
Mon2, Morc2a, Morc2b, Morc3, Morc4, Morf4l1, Morf4l2, Morn1, Morn2, Morn3, Morn4, Morn5, Mosmo, Mospd2, Mospd3, Mov10, Mov10l1, Moxd1, Mpc1, Mpc2, Mpdu1, Mpdz, Mpg, Mphosph10, Mphosph6,
Mphosph8, Mphosph9, Mpi, Mpig6b, Mpl, Mplkip, Mpnd, Mpo, Mpp1, Mpp2, Mpp3, Mpp4, Mpp7, Mppe1, Mpped1, Mpped2, Mprip, Mpst, Mpv17, Mpv17l, Mpv17l2, Mpz, Mpzl1, Mpzl2, Mpzl3,
Mr1, Mrap, Mrap2, Mras, Mrc2, Mre11a, Mreg, Mrfap1, Mrgbp, Mrgpra9, Mrgpre, Mrgprf, Mrgprg, Mrgprx2, Mri1, Mrln, Mrm1, Mrm2, Mrm3, Mrnip, Mro, Mroh1, Mroh2a, Mroh4, Mroh5,
Mroh6, Mroh7, Mroh8, Mrpl1, Mrpl10, Mrpl11, Mrpl12, Mrpl13, Mrpl14, Mrpl15, Mrpl16, Mrpl17, Mrpl18, Mrpl19, Mrpl2, Mrpl20, Mrpl21, Mrpl22, Mrpl23, Mrpl24, Mrpl27, Mrpl28, Mrpl3, Mrpl30, Mrpl32,
Mrpl33, Mrpl34, Mrpl35, Mrpl36, Mrpl37, Mrpl38, Mrpl39, Mrpl4, Mrpl40, Mrpl41, Mrpl42, Mrpl43, Mrpl44, Mrpl45, Mrpl46, Mrpl47, Mrpl48, Mrpl49, Mrpl50, Mrpl51, Mrpl52, Mrpl53, Mrpl54, Mrpl55, Mrpl57,
Mrpl58, Mrpl9, Mrps10, Mrps11, Mrps12, Mrps14, Mrps15, Mrps16, Mrps17, Mrps18a, Mrps18b, Mrps18c, Mrps2, Mrps21, Mrps22, Mrps23, Mrps24, Mrps25, Mrps26, Mrps27, Mrps30, Mrps31, Mrps33, Mrps34, Mrps35,
Mrps5, Mrps6, Mrps7, Mrps9, Mrrf, Mrs2, Mrtfa, Mrtfb, Mrto4, Ms4a10, Ms4a15, Ms4a19, Ms4a20, Ms4a4d, Msantd1, Msantd2, Msantd3, Msc, Msh2, Msh3, Msh4, Msh5, Msh6, Msi1, Msi2,
Msl1, Msl2, Msl3, Msln, Msmb, Msmo1, Msn, Msrb1, Msrb2, Msrb3, Mst1, Mst1r, Mstn, Msto1, Msx1, Msx2, Msx3, Mt-Cyb, Mt1, Mt2, Mt3, Mta1, Mta2, Mta3, Mtap,
Mtarc1, Mtarc2, Mtbp, Mtch1, Mtch2, Mtcl1, Mtcl2, Mtcl3, Mtco1, Mtco2, Mtcp1, Mtdh, Mterf3, Mterf4, Mtf1, Mtf2, Mtfmt, Mtfp1, Mtfr1, Mtfr1l, Mtfr2, Mtg1, Mtg2, Mthfd1, Mthfd2,
Mthfd2l, Mthfr, Mthfsd, Mtif2, Mtif3, Mtln, Mtmr1, Mtmr10, Mtmr11, Mtmr12, Mtmr14, Mtmr2, Mtmr3, Mtmr4, Mtmr6, Mtmr7, Mtmr9, Mtnap1, Mtnd1, Mtnd2, Mtnd4, Mtnd4l, Mtnd5, Mtnd6, Mtnr1a,
Mtnr1b, Mto1, Mtor, Mtpap, Mtpn, Mtr, Mtres1, Mtrex, Mtrf1l, Mtrr, Mtss1, Mtss2, Mttp, Mtus1, Mtus2, Mtx1, Mtx2, Mtx3, Muc1, Muc2, Muc3a, Muc4, Mucl2, Mul1, Mus81,
Mutyh, Mvb12a, Mvb12b, Mvd, Mvk, Mvp, Mx1, Mx2, Mxd1, Mxd3, Mxd4, Mxi1, Mxra7, Mxra8, Myadm, Myadml2, Myb, Mybbp1a, Mybl2, Mybpc1, Mybpc2, Mybpc3, Myc, Mycbp, Mycbp2,
Mycbpap, Mycl, Mycn, Myct1, Myd88, Mydgf, Myef2, Myf6, Myg1, Myh1, Myh10, Myh11, Myh13, Myh14, Myh7b, Myh8, Myh9, Myl1, Myl12a, Myl12b, Myl2, Myl3, Myl4, Myl6, Myl6b,
Myl9, Mylip, Mylk, Mylk2, Mylk3, Mylk4, Mymx, Mynn, Myo10, Myo15a, Myo15b, Myo18a, Myo18b, Myo19, Myo1b, Myo1c, Myo1d, Myo1e, Myo1g, Myo1h, Myo3a, Myo5a, Myo5b, Myo5c, Myo6,
Myo7a, Myo9a, Myo9b, Myoc, Myocd, Myod1, Myof, Myom1, Myom2, Myom3, Myorg, Myot, Myoz3, Mypn, Mypop, Myrf, Myrfl, Myrip, Mysm1, Myt1, Myt1l, Myzap, Mzb1, Mzf1, Mzt1,
Mzt2, N4bp1, N4bp2, N4bp2l1, N4bp2l2, N4bp3, Naa10, Naa11, Naa12, Naa15, Naa16, Naa20, Naa25, Naa30, Naa35, Naa38, Naa40, Naa50, Naa60, Naa80, Naaa, Naalad2, Nab1, Nab2, Nabp1,
Nabp2, Naca, Nacad, Nacc1, Nacc2, Nadk, Nadk2, Nadsyn1, Nae1, Naf1, Naga, Nagk, Naglu, Nagpa, Nags, Naif1, Naip2, Naip5, Nalcn, Nalf1, Nalf2, Nampt, Nanog, Nanos1, Nanos3,
Nanp, Nans, Nap1l1, Nap1l2, Nap1l4, Nap1l5, Napa, Napb, Napepld, Napg, Naprt, Napsa, Narf, Nars1, Nars2, Nasp, Nat10, Nat14, Nat3, Nat8f1, Nat8f4, Nat8l, Nat9, Natd1, Nav1,
Nav2, Nav3, Naxd, Naxe, Nbas, Nbdy, Nbea, Nbeal1, Nbeal2, Nbl1, Nbn, Nbr1, Ncald, Ncam1, Ncam2, Ncan, Ncapd2, Ncapg, Ncapg2, Ncaph, Ncaph2, Ncbp1, Ncbp2, Ncbp2as2, Ncbp3,
Ncdn, Nceh1, Ncf1, Ncf2, Ncf4, Nck1, Nck2, Nckap1, Nckap5, Nckap5l, Nckipsd, Ncln, Ncmap, Ncoa1, Ncoa2, Ncoa4, Ncoa5, Ncoa6, Ncoa7, Ncor2, Ncs1, Ncstn, Ndc1, Ndc80, Nde1,
Ndel1, Ndfip1, Ndfip2, Ndn, Ndnf, Ndor1, Ndrg1, Ndrg2, Ndrg3, Ndrg4, Ndst2, Ndst3, Ndst4, Ndufa1, Ndufa10, Ndufa11, Ndufa12, Ndufa13, Ndufa2, Ndufa3, Ndufa5, Ndufa6, Ndufa7, Ndufa9, Ndufab1,
Ndufaf1, Ndufaf2, Ndufaf3, Ndufaf4, Ndufaf5, Ndufaf6, Ndufaf7, Ndufaf8, Ndufb10, Ndufb2, Ndufb3, Ndufb4, Ndufb5, Ndufb6, Ndufb7, Ndufb8, Ndufb9, Ndufc1, Ndufc2, Ndufs1, Ndufs2, Ndufs3, Ndufs4, Ndufs5, Ndufs6,
Ndufs7, Ndufs8, Ndufv1, Ndufv2, Ndufv3, Neb, Nebl, Necab1, Necab2, Necab3, Necap1, Necap2, Nectin1, Nectin2, Nectin3, Nectin4, Nedd1, Nedd4, Nedd4l, Nedd8, Nedd9, Nefh, Nefl, Nefm, Negr1,
Neil1, Neil2, Neil3, Nek1, Nek10, Nek11, Nek2, Nek3, Nek4, Nek5, Nek6, Nek7, Nek8, Nek9, Nelfa, Nelfb, Nelfcd, Nelfe, Nell1, Nell2, Nemf, Nemp1, Nemp2, Nenf, Nes,
Net1, Neto1, Neto2, Neu1, Neu2, Neu3, Neurl1a, Neurl1b, Neurl2, Neurl3, Neurl4, Neurod1, Neurod2, Neurod6, Neurog1, Neurog3, Nexmif, Nexn, Nf1, Nf2, Nfam1, Nfasc, Nfat5, Nfatc2, Nfatc2ip,
Nfatc3, Nfatc4, Nfe2l1, Nfe2l2, Nfe2l3, Nfia, Nfib, Nfic, Nfil3, Nfix, Nfkb1, Nfkb2, Nfkbia, Nfkbib, Nfkbid, Nfkbie, Nfkbil1, Nfkbiz, Nfrkb, Nfs1, Nfu1, Nfx1, Nfxl1, Nfya, Nfyb,
Nfyc, Ngb, Ngdn, Ngef, Ngf, Ngly1, Ngp, Ngrn, Nhej1, Nherf1, Nherf2, Nhlh1, Nhlh2, Nhlrc1, Nhlrc2, Nhlrc3, Nhs, Nhsl1, Nhsl2, Niban1, Niban2, Niban3, Nicn1, Nicol1, Nid2,
Nif3l1, Nifk, Nim1k, Nin, Ninj1, Ninj2, Ninl, Nip7, Nipa1, Nipa2, Nipal1, Nipal2, Nipal3, Nipal4, Nipbl, Nipsnap1, Nipsnap2, Nipsnap3a, Nipsnap3b, Nisch, Nit1, Nit2, Nkain1, Nkain2, Nkain3,
Nkain4, Nkap, Nkapd1, Nkapl, Nkd1, Nkd2, Nkg7, Nkiras1, Nkiras2, Nkpd1, Nkrf, Nktr, Nkx1-1, Nkx1-2, Nkx2-1, Nkx2-2, Nkx2-3, Nkx2-4, Nkx2-5, Nkx2-6, Nkx2-9, Nkx3-1, Nkx3-2, Nkx6-1, Nkx6-2,
Nkx6-3, Nle1, Nlgn1, Nlgn2, Nlgn3, Nlk, Nln, Nlrc5, Nlrp2, Nlrp3, Nlrp4a, Nlrp4b, Nlrp6, Nlrp9c, Nlrx1, Nmb, Nmbr, Nmd3, Nme1, Nme2, Nme3, Nme4, Nme5, Nme6, Nme7,
Nme9, Nmi, Nmnat1, Nmnat2, Nmnat3, Nmral1, Nmrk1, Nmrk2, Nmt1, Nmt2, Nmu, Nnat, Nnt, Noa1, Noazfp, Nob1, Nobox, Noc2l, Noc3l, Noc4l, Noct, Nod1, Nod2, Nodal, Nog,
Nol10, Nol11, Nol12, Nol3, Nol4, Nol4l, Nol6, Nol7, Nol8, Nol9, Nolc1, Nom1, Nomo1, Nop10, Nop14, Nop16, Nop2, Nop53, Nop56, Nop58, Nop9, Nopchap1, Nos1, Nos1ap, Nos2,
Nosip, Nostrin, Notch1, Notch3, Notch4, Noto, Notum, Nova1, Nova2, Nox1, Nox4, Noxa1, Noxo1, Npas1, Npas2, Npas4, Npat, Npb, Npbwr1, Npc1, Npc1l1, Npc2, Npcd, Npdc1, Npepl1,
Npepps, Npffr1, Npffr2, Nphp1, Nphp3, Nphp4, Nphs1, Nphs2, Npl, Nploc4, Npm1, Npm2, Npm3, Npnt, Nppc, Npr1, Npr2, Npr3, Nprl2, Nprl3, Npsr1, Nptn, Nptx1, Nptx2, Nptxr,
Npw, Npy, Npy1r, Npy2r, Npy4r, Npy5r, Nqo1, Nqo2, Nr0b1, Nr0b2, Nr1d1, Nr1d2, Nr1h2, Nr1h3, Nr1h4, Nr1h5, Nr1i2, Nr1i3, Nr2c1, Nr2c2, Nr2c2ap, Nr2e1, Nr2e3, Nr2f1, Nr2f2,
Nr2f6, Nr3c2, Nr4a1, Nr4a2, Nr4a3, Nr5a1, Nr5a2, Nr6a1, Nradd, Nrap, Nrarp, Nras, Nrbf2, Nrbp1, Nrbp2, Nrcam, Nrdc, Nrep, Nrf1, Nrg1, Nrg2, Nrg3, Nrg4, Nrgn, Nrip1,
Nrip3, Nrk, Nrl, Nrm, Nrn1, Nrn1l, Nrp1, Nrp2, Nrros, Nrsn1, Nrsn2, Nrtn, Nrxn1, Nrxn2, Nrxn3, Nsa2, Nsd2, Nsd3, Nsdhl, Nsf, Nsfl1c, Nsg1, Nsg2, Nsl1, Nsmaf,
Nsmce1, Nsmce2, Nsmce3, Nsmce4a, Nsmf, Nsrp1, Nsun2, Nsun3, Nsun4, Nsun5, Nsun6, Nsun7, Nt5c, Nt5c1a, Nt5c2, Nt5c3, Nt5c3b, Nt5dc1, Nt5dc2, Nt5dc3, Nt5e, Nt5el, Nt5m, Ntan1, Ntaq1,
Ntf3, Ntf5, Nthl1, Ntm, Ntmt1, Ntmt2, Ntn1, Ntn3, Ntn4, Ntn5, Ntng1, Ntng2, Ntpcr, Ntrk1, Ntrk2, Ntrk3, Ntsr1, Ntsr2, Nuak1, Nuak2, Nub1, Nubp1, Nubp2, Nubpl, Nucb1,
Nucb2, Nucks1, Nucleolin, Nudc, Nudcd1, Nudcd2, Nudt1, Nudt12, Nudt13, Nudt14, Nudt16, Nudt16l1, Nudt16l2, Nudt17, Nudt18, Nudt19, Nudt2, Nudt21, Nudt22, Nudt3, Nudt4, Nudt5, Nudt6, Nudt7, Nudt8,
Nudt9, Nuf2, Nufip1, Nufip2, Numa1, Numb, Numbl, Nup107, Nup133, Nup153, Nup155, Nup160, Nup188, Nup205, Nup210, Nup214, Nup35, Nup37, Nup42, Nup43, Nup50, Nup54, Nup58, Nup62cl, Nup85,
Nup88, Nup93, Nupr1, Nupr2, Nus1, Nusap1, Nutf2, Nutm2, Nvl, Nwd1, Nwd2, Nxf1, Nxf2, Nxn, Nxnl1, Nxnl2, Nxpe3, Nxpe5, Nxph1, Nxph2, Nxph3, Nxph4, Nxt1, Nxt2, Nyap1,
Nyap2, Nynrin, Nyx, Oacyl, Oaf, Oard1, Oas1a, Oas1b, Oas1c, Oas1d, Oas1e, Oas1f, Oas1g, Oas1h, Oas2, Oas3, Oasl1, Oasl2, Oat, Oaz1, Oaz2, Obi1, Obscn, Obsl1, Oc90,
Oca2, Ocel1, Ociad1, Ociad2, Ocln, Ocm, Ocrl, Odad1, Odad3, Odad4, Odc1, Odf1, Odf2, Odf2l, Odr4, Ofcc1, Ofd1, Oga, Ogdh, Ogdhl, Ogfod1, Ogfod2, Ogfod3, Ogfr, Ogfrl1,
Ogg1, Ogt, Oip5, Oit3, Ola1, Olfm1, Olfm2, Olfm3, Olfml2a, Olfml2b, Olfml3, Olig1, Olig2, Olig3, Oma1, Omp, Omt2a, Onecut1, Onecut2, Onecut3, Ooep, Oosp1, Oosp3, Opa1, Opa3,
Opalin, Opcml, Ophn1, Oplah, Opn1sw, Opn3, Opn5, Oprd1, Oprk1, Oprm1, Optc, Optn, Or10a2, Or10a48, Or10a49, Or10ac1, Or10ag56, Or10ag58, Or10ah1-ps1, Or10ak13, Or10ak16, Or10al2, Or10al6, Or10c1, Or10g9,
Or10g9b, Or10h5, Or10n1, Or10q3, Or10v1, Or10v9, Or11a4, Or11g1, Or11g25, Or11j4, Or11l3, Or11m3, Or12d2, Or12e10, Or12e7, Or12j4, Or12j5, Or12k5, Or12k7, Or12k8, Or13a24, Or13c25, Or13c3, Or13c7, Or13c7c,
Or13c7d, Or13j1, Or13p3, Or13p5, Or14a257, Or14a259, Or14c39, Or14c45, Or14j10, Or14j4, Or14j7, Or14j9, Or1ab2, Or1ad6, Or1b1, Or1e1, Or1e1c, Or1e1f, Or1e21, Or1e33, Or1e35, Or1f12, Or1f19, Or1j13, Or1j19,
Or1j20, Or1n2, Or1o11, Or1o3, Or1x2, Or2a14, Or2a20, Or2a52, Or2aa1, Or2ag16, Or2ag2, Or2ah1, Or2b11, Or2b28, Or2b7, Or2d3c, Or2g1, Or2g25, Or2h1, Or2h15, Or2h1b, Or2i1, Or2k2, Or2m13, Or2n1,
Or2q1, Or2r11, Or2t46, Or2v2, Or2w6, Or2y16, Or2y17, Or2y1f, Or2y3, Or2z9, Or3a10, Or4a39, Or4a74, Or4a76, Or4a79, Or4b1, Or4b1b, Or4c10, Or4c101, Or4c105, Or4c10b, Or4c110, Or4c115, Or4c119, Or4c12b,
Or4d10, Or4d2, Or4d5, Or4f14, Or4f57, Or4f60, Or4f62, Or4g16, Or4p18, Or4p8, Or4q3, Or51a24, Or51a6, Or51aa2, Or51g2, Or51v8, Or52ab2, Or52ad1, Or52b3, Or52e5, Or52e7, Or52h2, Or52i2, Or52k2, Or52m2,
Or52n2c, Or52n3, Or52n4, Or52n4b, Or52p1, Or52r1b, Or52s1b, Or56a42, Or5ac15, Or5ac16, Or5ac19, Or5ac20, Or5ac22, Or5ac25, Or5ae1, Or5al5, Or5an9, Or5au1, Or5b112, Or5b113, Or5b120, Or5b121, Or5b122, Or5b21, Or5b24,
Or5d18, Or5d38, Or5d46, Or5h19, Or5h25, Or5j1, Or5k15, Or5k16, Or5k3, Or5k8, Or5m9b, Or5p57, Or5p59, Or5p66, Or5p68, Or5t16, Or5v1b, Or5w12, Or5w13, Or5w15, Or5w17, Or5w1b, Or5w20, Or6ae1, Or6b13,
Or6b2b, Or6c1, Or6c212, Or6c217, Or6c33, Or6c5c, Or6c6c, Or6c70, Or6c74, Or6d13, Or6f1, Or6f2, Or6k14, Or6k2, Or6n2, Or6s1, Or6y1, Or7c19, Or7d11, Or7e170, Or7e173, Or7e174, Or7e175, Or7e177, Or7g17,
Or7g20, Or7g29, Or7g35, Or8a1b, Or8b1, Or8b12i, Or8b35, Or8b40, Or8b43, Or8b47, Or8b49, Or8b53, Or8c13, Or8d2, Or8d2b, Or8g20, Or8g23, Or8g24, Or8g2b, Or8h10, Or8k17, Or8k32, Or8s5, Or9a7, Or9g20,
Or9g4, Or9i14, Or9i16, Or9q2, Or9s13, Or9s14, Or9s15, Or9s18, Orai1, Orai2, Orai3, Orc2, Orc3, Orc4, Orc5, Orc6, Orm1, Orm2, Orm3, Ormdl1, Ormdl2, Ormdl3, Os9, Osbp, Osbp2,
Osbpl10, Osbpl11, Osbpl1a, Osbpl2, Osbpl3, Osbpl5, Osbpl6, Osbpl7, Osbpl8, Osbpl9, Oscar, Oscp1, Oser1, Osgep, Osgin1, Osgin2, Osm, Osmr, Osr1, Osr2, Ost4, Ostc, Ostf1, Ostm1, Otoa,
Otof, Otop1, Otop2, Otop3, Otos, Otp, Otub1, Otub2, Otud1, Otud3, Otud4, Otud5, Otud6a, Otud6b, Otud7a, Otud7b, Otulin, Otulinl, Otx1, Ovca2, Ovgp1, Ovol1, Ovol2, Ovol3, Oxa1l,
Oxct1, Oxct2a, Oxct2b, Oxgr1, Oxld1, Oxnad1, Oxr1, Oxsm, Oxsr1, Oxt, Oxtr, P2rx1, P2rx2, P2rx3, P2rx4, P2rx5, P2rx6, P2rx7, P2ry1, P2ry14, P2ry2, P3h1, P3h2, P3h3, P3h4,
P4ha1, P4ha2, P4ha3, P4hb, P4htm, Pa2g4, Pabir1, Pabpc1, Pabpc1l, Pabpc2, Pabpc4, Pabpc4l, Pabpc5, Pabpc6, Pabpn1, Pacc1, Pacrg, Pacrgl, Pacs1, Pacs2, Pacsin1, Pacsin2, Pacsin3, Padi2, Padi3,
Padi4, Paf1, Pafah1b1, Pafah1b2, Pafah1b3, Pafah2, Pag1, Pagr1a, Pagr1b, Pah, Paics, Paip1, Paip2, Paip2b, Pak1, Pak1ip1, Pak2, Pak3, Pak4, Pak5, Pak6, Pakap, Palb2, Pald1, Palld

Transcription factor: Ezh2 (enhancer of zeste 2 polycomb repressive complex 2 subunit)
